microRNA set: UGAACUG
Species: Gallus gallus
Database: miEAA, miRBase Seed family mature

microRNAs (1):
- gga-miR-203b-3p
